# hsa04070 Phosphatidylinositol signaling system

Organism: Homo sapiens
Source: miEAA, miRWalk Pathways mature

microRNAs (114):
- hsa-miR-326
- hsa-miR-324-5p
- hsa-miR-124-3p
- hsa-miR-216a-5p
- hsa-let-7i-5p
- hsa-miR-122-5p
- hsa-miR-376a-3p
- hsa-miR-149-5p
- hsa-miR-590-3p
- hsa-miR-10a-5p
- hsa-miR-98-5p
- hsa-miR-494-3p
- hsa-mir-106b
- hsa-miR-217-5p
- hsa-miR-101-3p
- hsa-miR-484
- hsa-miR-23b-3p
- hsa-miR-671-5p
- hsa-miR-20a-5p
- hsa-miR-21-5p
- hsa-miR-205-5p
- hsa-miR-126-3p
- hsa-miR-128-3p
- hsa-miR-193b-3p
- hsa-miR-26a-5p
- hsa-miR-183-5p
- hsa-miR-877-5p
- hsa-miR-222-3p
- hsa-miR-328-3p
- hsa-miR-9-5p
- hsa-miR-26b-5p
- hsa-miR-346
- hsa-miR-877-3p
- hsa-miR-18a-3p
- hsa-miR-519d-3p
- hsa-miR-16-5p
- hsa-miR-24-2-5p
- hsa-miR-1-3p
- hsa-miR-17-3p
- hsa-miR-148b-3p
- hsa-miR-191-5p
- hsa-miR-519c-3p
- hsa-miR-184
- hsa-miR-425-5p
- hsa-miR-141-3p
- hsa-miR-335-5p
- hsa-miR-30c-5p
- hsa-miR-132-3p
- hsa-miR-19a-3p
- hsa-miR-7-5p
- hsa-miR-29c-3p
- hsa-miR-424-5p
- hsa-miR-1301-3p
- hsa-miR-27a-3p
- hsa-miR-10b-5p
- hsa-miR-34a-5p
- hsa-miR-197-3p
- hsa-miR-22-3p
- hsa-miR-192-5p
- hsa-miR-103a-3p
- hsa-miR-32-5p
- hsa-miR-186-5p
- hsa-miR-133a-3p
- hsa-miR-15b-5p
- hsa-miR-615-3p
- hsa-miR-181b-5p
- hsa-miR-324-3p
- hsa-miR-296-3p
- hsa-miR-421
- hsa-miR-331-3p
- hsa-miR-93-5p
- hsa-miR-30a-5p
- hsa-miR-125b-5p
- hsa-let-7a-5p
- hsa-miR-215-5p
- hsa-miR-320a-3p
- hsa-miR-99b-5p
- hsa-miR-96-5p
- hsa-miR-100-5p
- hsa-miR-423-5p
- hsa-miR-744-3p
- hsa-let-7b-5p
- hsa-miR-339-5p
- hsa-miR-744-5p
- hsa-mir-106a
- hsa-miR-29a-3p
- hsa-miR-365a-3p
- hsa-miR-375-3p
- hsa-miR-30b-5p
- hsa-miR-93-3p
- hsa-miR-1914-3p
- hsa-miR-92a-3p
- hsa-miR-378a-3p
- hsa-miR-1229-3p
- hsa-miR-935
- hsa-miR-598-3p
- hsa-miR-107
- hsa-miR-106b-5p
- hsa-miR-23a-3p
- hsa-miR-221-3p
- hsa-miR-29b-3p
- hsa-miR-1226-3p
- hsa-miR-27b-3p
- hsa-miR-505-3p
- hsa-miR-17-5p
- hsa-miR-769-3p
- hsa-miR-340-5p
- hsa-miR-214-3p
- hsa-miR-144-3p
- hsa-miR-182-5p
- hsa-miR-19b-3p
- hsa-miR-155-5p
- hsa-miR-519a-3p
- hsa-miR-18a-5p
